Organism: Homo sapiens
Source: Probes & Drugs

Targets (7):
- ABL1 (ABL proto-oncogene 1, non-receptor tyrosine kinase): biochemical pActivity 5.96
- KCNH2 (potassium voltage-gated channel subfamily H member 2): cellular pActivity 4.82
- MKNK2 (MAPK interacting serine/threonine kinase 2): biochemical pActivity 5.97
- RIPK2 (receptor interacting serine/threonine kinase 2): biochemical pActivity 7.11
- SIK1 (salt inducible kinase 1): biochemical pActivity 6.23; cellular pActivity 6.55
- SIK2 (salt inducible kinase 2): inhibitor; biochemical pActivity 9.5; cellular pActivity 6.6
- SIK3 (SIK family kinase 3): inhibitor; biochemical pActivity 9.5; cellular pActivity 7.1

Compound: GPLG3970
